Relations of Homo sapiens IGKV2D-30 in curated interaction databases, through Pathway Commons

IGKV2D-30 interacts with CRY1 (IntAct) [PMID 23133559].